Organism: Saccharomyces cerevisiae S288C
Source: Gene Ontology annotations
Aspect: molecular function
Evidence codes: EXP inferred from experiment; IBA biological aspect of ancestor; IDA direct assay; IEA electronic annotation; IMP mutant phenotype; RCA reviewed computational analysis

Genes annotated directly (2):
- GAL1: enables, EXP PMID:12106903; IMP PMID:13495476; IDA PMID:14144; IEA; 2 more
- GAL3 (transcriptional regulator GAL3): enables, IEA; IBA

GO term: galactokinase activity
Catalysis of the reaction: D-galactose + ATP = alpha-D-galactose 1-phosphate + ADP + 2 H+.
Identifier: GO:0004335
Parent terms: is a phosphotransferase activity, alcohol group as acceptor; is a carbohydrate kinase activity
